# CUGGUCA

Organism: Mus musculus
Source: miEAA, miRBase Seed family mature

microRNAs (1):
mmu-miR-133b-5p
